# autosomal dominant hypocalcemia 2

Organism: Rattus norvegicus
Source: Rat Genome Database disease ontology annotations
Evidence codes: ISO sequence orthology; ISS sequence or structural similarity

An autosomal dominant hypocalcemia that has material basis in heterozygous mutation in the G protein subunit alpha 11 gene (GNA11) on chromosome 19p13.

Genes annotated directly (1):
- Gna11 (G protein subunit alpha 11): ISO from OMIM; ISO from ClinVar PMID:23802516; ISS from MouseDO

Identifier: DOID:0090108
Synonyms: HYPOC2
Parent terms: is a autosomal dominant hypocalcemia
